Organism: Homo sapiens
Source: Harmonizome dataset GO Biological Process Annotations 2015
Set type: biological process

Genes (81):
- EGFR (epidermal growth factor receptor)
- TAB1 (TGF-beta activated kinase 1 (MAP3K7) binding protein 1)
- LIPA (lipase A, lysosomal acid type)
- PROX1 (prospero homeobox 1)
- PDPN (podoplanin)
- SMAD2 (SMAD family member 2)
- JMJD6 (jumonji domain containing 6, arginine demethylase and lysine hydroxylase)
- SREBF1 (sterol regulatory element binding transcription factor 1)
- GLI3 (GLI family zinc finger 3)
- AARD (alanine and arginine rich domain containing protein)
- CCDC39 (coiled-coil domain 39 molecular ruler complex subunit)
- ZIC3 (Zic family zinc finger 3)
- CYP1A2 (cytochrome P450 family 1 subfamily A member 2)
- PDE4D (phosphodiesterase 4D)
- SP1 (Sp1 transcription factor)
- FSTL3 (follistatin like 3)
- CCDC40 (coiled-coil domain 40 molecular ruler complex subunit)
- ARG1 (arginase 1)
- CHI3L1 (chitinase 3 like 1)
- GPC3 (glypican 3)
- SP3 (Sp3 transcription factor)
- SIM2 (SIM bHLH transcription factor 2)
- FGF1 (fibroblast growth factor 1)
- DHCR7 (7-dehydrocholesterol reductase)
- FBXW7 (F-box and WD repeat domain containing 7)
- IFT25 (intraflagellar transport 25)
- HEG1 (heart development protein with EGF like domains 1)
- SHH (sonic hedgehog signaling molecule)
- EP300 (EP300 lysine acetyltransferase)
- NOS3 (nitric oxide synthase 3)
- ADAMTS2 (ADAM metallopeptidase with thrombospondin type 1 motif 2)
- WNT2 (Wnt family member 2)
- ALDH1A2 (aldehyde dehydrogenase 1 family member A2)
- LAMA5 (laminin subunit alpha 5)
- ACVR2B (activin A receptor type 2B)
- NKX2-1 (NK2 homeobox 1)
- NKX2-8 (NK2 homeobox 8)
- HSD11B1 (hydroxysteroid 11-beta dehydrogenase 1)
- PPP1CA (protein phosphatase 1 catalytic subunit alpha)
- EIF4EBP1 (eukaryotic translation initiation factor 4E binding protein 1)
- LOX (lysyl oxidase)
- EIF4E (eukaryotic translation initiation factor 4E)
- TBX4 (T-box transcription factor 4)
- RAB3A (RAB3A, member RAS oncogene family)
- WNT7B (Wnt family member 7B)
- CEBPA (CCAAT enhancer binding protein alpha)
- DICER1 (dicer 1, ribonuclease III)
- GLI1 (GLI family zinc finger 1)
- PDGFRA (platelet derived growth factor receptor alpha)
- MYCN (MYCN proto-oncogene, bHLH transcription factor)
- CRISPLD2 (cysteine rich secretory protein LCCL domain containing 2)
- ZFPM2 (zinc finger protein, FOG family member 2)
- VEGFA (vascular endothelial growth factor A)
- NPHP3 (nephrocystin 3)
- LHX3 (LIM homeobox 3)
- BAG6 (BAG cochaperone 6)
- CCN2 (cellular communication network factor 2)
- FGF18 (fibroblast growth factor 18)
- TSHZ3 (teashirt zinc finger homeobox 3)
- CRH (corticotropin releasing hormone)
- FGFR2 (fibroblast growth factor receptor 2)
- GLI2 (GLI family zinc finger 2)
- CFTR (CF transmembrane conductance regulator)
- TBX5 (T-box transcription factor 5)
- HIKESHI (heat shock protein nuclear import factor hikeshi)
- RBP4 (retinol binding protein 4)
- SLC23A1 (solute carrier family 23 member 1)
- EPAS1 (endothelial PAS domain protein 1)
- ASAH1 (N-acylsphingosine amidohydrolase 1)
- NOTCH1 (notch receptor 1)
- WNT5A (Wnt family member 5A)
- FOXF1 (forkhead box F1)
- TIMELESS (timeless circadian regulator)
- MMP14 (matrix metallopeptidase 14)
- BMPR1A (bone morphogenetic protein receptor type 1A)
- STRA6 (signaling receptor and transporter of retinol STRA6)
- HES1 (hes family bHLH transcription factor 1)
- SPARC (secreted protein acidic and cysteine rich)
- CUX1 (cut like homeobox 1)
- DNAAF1 (dynein axonemal assembly factor 1)
- ITGA3 (integrin subunit alpha 3)

Set: lung development
The process whose specific outcome is the progression of the lung over time, from its formation to the mature structure. In all air-breathing vertebrates the lungs are developed from the ventral wall of the oesophagus as a pouch which divides into two sacs. In amphibians and many reptiles the lungs retain very nearly this primitive sac-like character, but in the higher forms the connection with the esophagus becomes elongated into the windpipe and the inner walls of the sacs become more and more divided, until, in the mammals, the air spaces become minutely divided into tubes ending in small air cells, in the walls of which the blood circulates in a fine network of capillaries. In mammals the lungs are more or less divided into lobes, and each lung occupies a separate cavity in the thorax. (Gene Ontology, GO_0030324)
Link: http://amigo.geneontology.org/amigo/term/GO:0030324
